Transcription factor: AHDC1 (AT-hook DNA binding motif containing 1)
Species: Homo sapiens
Database: ChEA3 tissue library, upper GI
Content: genes co-expressed with the factor in samples of this tissue

Co-expressed genes (300):
PDGFA, MTHFD2P1, DCUN1D3, RP11-113I24.1, DPPA4, CHST5, SENP2, BCDIN3D, GPR85, CAMK2B, MT-ND4L, HNRNPA1P54, CNNM2, TIMM50, KCNJ3, Z97634.3, CTD-2062F14.2, UBTFL9, CNKSR2, PRRG3, FGF23, GABBR2, RPGRIP1, AC008914.1, NPM1P40,
CD47, RP4-569D19.5, PARD6B, PPM1K, RGS12, RPS6P7, BTBD9, SSH1, FAM107A, COL8A1, LMOD3, SDC3, MTND1P23, PPM1N, ZNF302, IL5RA, RP11-325O24.5, YIPF4, LCMT2, NCALD, WNT3, GBP1P1, TRIM72, MAFF, TTC7B,
ARID5B, PCDHB1, SCIN, CACNA1A, NAALADL2, HEPACAM, ZNF414, FAM110B, FBXL18, ZNF280B, ZNF397, EMX2, AC073476.1, L2HGDH, RIT1, PTGIR, SRGAP2B, ZNF70, AC006509.7, KLHL34, AC109486.1, GJD2, RAD54L2, ITGAX, SPP2,
DCD, FGF12, GRM3, NEUROD2, MYLK3, SINHCAFP3, SLC60A2P1, GJC3, ANK3, REX1BD, MLLT3, RP11-307I14.2, SERTM1, APOOL, RPS24P17, MIX23, CPEB1, CNR2, GTF2H5, SAG, HSPA4, TRABD2A, CYP46A1, MRPS23, ZNF426,
RIC8B, MTND3P25, CHST12, CYCSP35, ZNHIT1, RPL6P8, MSR1, PLD5, RHD, AC131056.6, SCYL3, MYOG, BICC1, GDPGP1, ORC6, TFDP2, EFR3B, GPM6A, RP11-101P17.14, EBF1, ZNF121, TPH1, PGBD4, EIF4A1P9, CHCHD2P4,
ABCG4, RP11-290O12.1, NABP1, RPS2P55, PSG2, GRAMD4P3, OR4N2, TOX4, AC073055.2, TCTN1, GNRHR2, TTC39C, MAB21L3, OPHN1, FGF8, FTO, RILPL1, BROX, ARHGEF26, RNASEH2B, ZNF26, KARS1P3, SHOX, AC073325.2, AC008810.1,
AL135745.1, TRIM41, SYT14, SLC25A48, RP11-38O23.4, MT-ATP8, PIAS2, IFI44L, ASB3, SLX4IP, CARD8, RP11-54D18.4, ZBTB20, RP11-331N16.1, GSTM3, IGHVII-30-43, C1orf146, RP11-126M14.1, CDH6, ZNF480, CUL4AP1, KLLN, SLC2A4, MTO1, AC004057.1,
MIXL1, ADAM32, MINAR2, RP11-217O12.1, SLC3A1, ZNF527, C2CD3, IFITM2, EEF1A1P41, ITM2A, CCDC122, RP11-17M15.2, SPATA17, KCNJ15, FTLP15, ZNF268, REL, TMEM212, BTN3A2, ATP5F1A, PCDHGA10, ZSWIM1, RP11-354K4.1, RP11-889L3.4, SLC30A7,
USP8, FADS3, MT-ND6, MIA2, FSIP2, FOXP1, MGP, MS4A14, NTNG1, GCNT4, MAST4, TTC39B, CCL5, ME2, AC009474.2, PARP15, RP11-93O17.2, MMS22L, CFAP69, UBXN6, RP11-11L12.2, OSBPL6, RP3-468K18.5, SIX3, PLEKHA3,
PCNX2, HS3ST1, TMTC3, MTRFR, AC018634.9, SEZ6, SLC24A2, NPY1R, AC018512.1, PCDHA4, BMPR1B, MMAB, EIF4EP4, SLC13A5, WIPF3, CLN3, SRGAP1, PLCE1, AP1M1, NR6A1, GTF2IP13, NINJ1, RP11-291C6.1, SULT1A1, FRG2,
SRSF6, ANGPTL1, HLA-DQA1, CFAP54, CYP4F9P, RSBN1L, RDH11, RP3-477M7.6, NPM1P25, SPATA4, CGA, TMEM91, RP11-229P13.2, RAD51C, TTC28, XAF1, UBE2W, RP11-484L7.1, CSN2, AGGF1P10, OR2V1, GRIN2A, RP11-749H20.3, CCNI2, ZFP36,
MLST8, FAM228B, WDPCP, CDIN1, DNAJB5P1, ZNF471, RPS26P2, RP11-391J13.1, BTBD7P1, TERF1P2, RP1-52D1.1, ZNF100, CNKSR3, DBN1, RPS14, TMEM45A, NDUFA5P3, PLA2R1, OR9Q1, KPNA5, ZNF500, RIC3, NPFFR1, KAT7, RPS8P6
